Transcription factor: KMT2B (lysine methyltransferase 2B)
Species: Homo sapiens
Database: ChEA3 tissue library, urinary
Content: genes co-expressed with the factor in samples of this tissue

Co-expressed genes (300):
ZC3H4 FSCN1P1 TUBB8P4 SCAF1 RPS26P28 GAPDHP2 RPSAP46 MAP3K10 EEF1GP5 CTD-2571E19.3 PBX2P1 P2RY11 RP11-12D5.5 PRR12 RP11-627K11.1 PHB1P11 ETF1P1 RPL27AP5 RP11-254A17.1 CTD-2375G15.1 H2AC3P ELK2AP AC003002.4 RP11-125H8.1 FKRP
NPM1P14 SKI FEM1AP2 NBPF25P LMTK2 CIC RPSAP4 TUBBP1 RCC2P7 RPSAP2 SOCS7 RP3-347M6.2 INSM1 BAK1P2 KCTD15 FMR1 RP11-454K7.2 PROB1 AC003006.7 AC103564.6 RP11-578F21.10 AJM1 SETD1B KIF26A PHB1P3
FASTK CCDC166 RP11-2C24.5 LHFPL4 TNRC18 PRRC2A NF1P5 RPS2P6 ABHD17AP5 CAPN15 RP11-289I10.2 PRELID3BP6 MBD3 RPS2P48 RP11-206P5.2 AC093698.1 TMEM105 FCGR2A PAICSP6 TUBBP10 FKBP4P6 ZNF282 HMGB2P1 NOC2LP2 RP11-90H3.1
ZNF574 SLC25A1P3 RP11-335F8.2 EEF1A1P2 ACTBP8 PKD1P6 RP11-545M17.3 PAK4 RP11-528A10.1 EEF1A1P8 PKNOX2 YAP1P1 CHCHD2P11 NBPF17P TUBB8P8 LRP3 TCAF1P1 RP11-778D9.4 RPL4P5 AC002069.5 CHERP WIZ GJC2 AP000354.2 SMIM45
RP11-621H8.2 NXT1P1 MAP1S XRCC6P5 TNRC18P3 MNX1 CSNK1G2P1 SBF1 RPL7P54 KMT2D DOT1L PPP1R26P1 RP1-232L24.4 ZNF598 ARHGDIA RP11-476M19.1 METTL8P1 UPF3AP1 EIF4A1P7 URB2 FAM90A14 RPL3P8 GJD2 AC012354.8 GBP1P1
ZNF703 YY1 FOXK1 TBPL2 ZNF687 FBRSL1 CDC20P1 DRD4 AC037459.4 RP11-863N1.4 NOXO1 ADIPOR1P2 ABCD1P3 CTB-33G10.1 POU5F1P2 HERC2P10 CICP9 FKBP4P7 RSPH6A RP11-561B11.1 GGN AP002414.1 RP11-60C6.3 MYCLP2 MAPK8IP2
RNPS1P1 RP11-439L8.2 RPL3P11 RP11-710M11.1 RP3-425P12.4 RPL5P1 ELMO2P1 ESRRAP1 BICC1 RP11-14K2.1 AC009299.5 DYRK1B IMPDH1P4 SAMD1 LMTK1 CASKIN1 ZNF646 ZNF646P1 RP1-152L7.8 SLC2A3P1 BTF3P4 SH2B2 YTHDF2P1 DUX4L21 RP11-889L3.1
LRFN1 SLX9P3 RP11-424C20.2 FNDC8 NTN3 CTD-3233P19.7 RPL9P18 ZNF536 SPHAR CTD-3148I10.9 MRPS16P2 RP3-337H4.6 RP11-813P10.2 CTB-88F18.2 DNAJB5P1 RP11-278L15.6 EIF4A1P1 CBX6 RP11-1094M14.8 HCFC1 RP5-1107A17.2 ISL2 FOXO3B RP11-134K1.2 HSP90AA2P
RP11-395C17.1 GRPEL2P3 GNG13 RP11-108F13.2 HSPA8P8 PIN1P1 CYCSP12 RPL7AP73 HNRNPCP6 BARHL1 CICP26 BCLAF1P2 FAM90A5 CICP17 NUS1P3 OR7E33P FEN1P1 HRK GDF1 ATP1A3 ZNF142 ERICH3 AC079250.1 SPRN RP11-548K12.10
FAM53B CNN2P12 CDC42SE1 PHB1P18 CCNL1 BSN MKRN4P MAPK6P4 APC2 RP11-274J2.1 KIF4B TLE3 SETP14 LRFN3 HNRNPLP2 GAPDHP20 GBX2 HSP90AA4P ZXDA PARP1P1 RBM20 FOXB1 RP11-41L14.1 FEM1AP4 RP11-261C10.8
SCAND3 PPP1R11P1 FOXD1 TMEM240 ZNF316 ZNF787 RP1-309K20.6 CHCHD2P6 CTU1 AK4P5 RP11-149F8.3 PRR18 DGKZP1 REXO1 ANKRD11 GALR2 RP4-777G9.1 CTB-70D19.1 PEX6 RPS6P22 MEGF8 TLX3 DUS3L OR7E87P RPSAP60
FOXR1 RP11-483K5.2 RPS7P1 GRIN3B FOXE3 MED26 RP11-662I13.1 RP11-144L1.8 BRD1 CTBP2P1 TSC22D4 RP11-566K19.8 RP11-261C10.7 CEP57L1P1 THRAP3P1 POLR3GP2 RPL7AP30 NTF6A VRK3 RP11-346J10.3 RP11-435F17.1 DIDO1 SDK2 TBL3 NHSL1
